Organism: Rattus norvegicus
Source: Gene Ontology annotations
Aspect: biological process
Evidence codes: ISO sequence orthology

Genes annotated directly (1):
- Havcr2 (hepatitis A virus cellular receptor 2): involved in, ISO

Further genes annotated to more specific terms (4):
Btla, Foxp3, RT1-A1, Tnfrsf14

GO term: regulation of tolerance induction dependent upon immune response
Any process that modulates the frequency, rate, or extent of tolerance induction dependent upon immune response.
Identifier: GO:0002652
Synonyms: regulation of immune response-dependent tolerance induction
Parent terms: is a regulation of tolerance induction; is a regulation of adaptive immune response based on somatic recombination of immune receptors built from immunoglobulin superfamily domains
Regulates: regulates tolerance induction dependent upon immune response
Child terms with annotated genes: positive regulation of tolerance induction dependent upon immune response (2); regulation of tolerance induction to nonself antigen (1); regulation of peripheral tolerance induction (3)
